# small testis (part 1 of 2)

Organism: Mus musculus
Source: Mouse Genome Informatics, Mammalian Phenotype annotations of single-gene genotypes

reduced size of the male reproductive glands

Genes whose perturbation gives this phenotype (598):
- Golga3: Golga3<Tg(06MGMT)T604Kccri>/Golga3<Tg(06MGMT)T604Kccri> PMID:9892724
- Sall3: Sall3<tm1.1(KOMP)Mbp>/Sall3<+>
- Mark4: Mark4<em1(IMPC)Mbp>/Mark4<em1(IMPC)Mbp>
- Tdrd12: Tdrd12<repro23>/Tdrd12<repro23> PMID:19897936
- Tbc1d20: Tbc1d20<bs>/Tbc1d20<bs> PMID:3955134; Tbc1d20<bs>/Tbc1d20<bs> PMID:24239381; Tbc1d20<em1Djsi>/Tbc1d20<em1Djsi> PMID:25476608
- Pik3cb: Pik3cb<tm1.1Ehi>/Pik3cb<tm1.1Ehi> PMID:20053680
- Krt1: Krt1<em1(IMPC)Ccpcz>/Krt1<em1(IMPC)Ccpcz>
- Sun1: Sun1<tm1Mhan>/Sun1<tm1Mhan> PMID:17543860; Sun1<tm1.1Ktj>/Sun1<tm1.1Ktj> PMID:19211677; Sun1<tm1b(EUCOMM)Wtsi>/Sun1<tm1b(EUCOMM)Wtsi>
- Zdhhc14: Zdhhc14<em1(IMPC)Mbp>/Zdhhc14<em1(IMPC)Mbp>
- Cand1: Cand1<em1(IMPC)Mbp>/Cand1<+>
- Cldn11: Cldn11<tm1Ral>/Cldn11<tm1Ral> PMID:10612400
- Aey30: Aey30/?
- Hoatz: Hoatz<em1Seta>/Hoatz<em1Seta> PMID:32248064
- R3hdm1 (R3H domain containing 1): R3hdm1<tm1b(EUCOMM)Wtsi>/R3hdm1<tm1b(EUCOMM)Wtsi>
- Faap100: Faap100<em1Jzc>/Faap100<em1Jzc> PMID:37580696
- Foxe3: Foxe3<em1(IMPC)Mbp>/Foxe3<em1(IMPC)Mbp>
- Rbm10: Rbm10<em1(IMPC)Mbp>/Y
- Fancd2: Fancd2<tm1Hou>/Fancd2<tm1Hou> PMID:12893777; Fancd2<Gt(OST57859)Lex>/Fancd2<Gt(OST57859)Lex> PMID:19217432; Fancd2<em1Tzh>/Fancd2<em1Tzh> PMID:31078270
- Lipe: Lipe<tm1Ishi>/Lipe<tm1Ishi> PMID:10639158
- Lbr: Lbr<em1(IMPC)Tcp>/Lbr<em1(IMPC)Tcp>
- Aff4 (AF4/FMR2 family, member 4): Aff4<tm1Nosa>/Aff4<tm1Nosa> PMID:16024815
- at: at/at
- Meioc: Meioc<tm1a(KOMP)Wtsi>/Meioc<tm1a(KOMP)Wtsi> PMID:26742488
- Epb41l2: Epb41l2<Gt(AL0682)Wtsi>/Epb41l2<Gt(AL0682)Wtsi> PMID:21482674
- Dnmt3l: Dnmt3l<tm1Enl>/Dnmt3l<tm1Enl> PMID:11934864; Dnmt3l<tm1Bes>/Dnmt3l<tm1Bes> PMID:11719692; Dnmt3l<tm1b(EUCOMM)Hmgu>/Dnmt3l<tm1b(EUCOMM)Hmgu>
- Myo1g: Myo1g<em1(IMPC)Ccpcz>/Myo1g<em1(IMPC)Ccpcz>
- Man2a2: Man2a2<tm1Mfu>/Man2a2<tm1Mfu> PMID:11778047
- Phf19: Phf19<tm1.1(KOMP)Vlcg>/Phf19<tm1.1(KOMP)Vlcg>
- Pabir2: Pabir2<em1(IMPC)Ccpcz>/Y
- Spast: Spast<tm1a(KOMP)Wtsi>/Spast<tm1a(KOMP)Wtsi> PMID:36971361
- Psip1 (PC4 and SFRS1 interacting protein 1): Psip1<Gt(betageo)1Hgs>/Psip1<Gt(betageo)1Hgs> PMID:16980622
- Cyren: Cyren<tm1.1(KOMP)Vlcg>/Cyren<tm1.1(KOMP)Vlcg>
- Pepd: Pepd<dal>/Pepd<dal> PMID:18821597
- Stc2: Stc2<tm1Rred>/Stc2<tm1Rred> PMID:18258678
- Mplkip: Mplkip<tm1.1(KOMP)Vlcg>/Mplkip<tm1.1(KOMP)Vlcg>
- Amelx: Amelx<em1(IMPC)Ccpcz>/Y
- Syce3: Syce3<tm1Rben>/Syce3<tm1Rben> PMID:21637789
- Zfand6: Zfand6<em1(IMPC)Mbp>/Zfand6<em1(IMPC)Mbp>
- Cnpy2: Cnpy2<em1(IMPC)Wtsi>/Cnpy2<+>; Cnpy2<em1(IMPC)Wtsi>/Cnpy2<em1(IMPC)Wtsi>
- Thap4 (THAP domain containing 4): Thap4<em1Nvl>/Thap4<em1Nvl> PMID:38658415
- Pick1 (protein interacting with C kinase 1): Pick1<tm1Rlh>/Pick1<tm1Rlh> PMID:19258705
- Hadh: Hadh<em1Jgao>/Hadh<em1Jgao> PMID:36398584
- Srd5a2: Srd5a2<em1(IMPC)Mbp>/Srd5a2<em1(IMPC)Mbp>
- Chuk: Chuk<em1(IMPC)Ccpcz>/Chuk<+>
- Nhlh2: Nhlh2<tm1Irk>/Nhlh2<tm1Irk> PMID:9090387; Nhlh2<tm1Thbr>/Nhlh2<tm1Thbr> PMID:15470499
- Sh2d3c (SH2 domain containing 3C): Sh2d3c<tm1.1Ebp>/Sh2d3c<tm1.1Ebp> PMID:20881139
- Terb2: Terb2<em1Leim>/Terb2<em1Leim> PMID:30718482; Terb2<em2Leim>/Terb2<em2Leim> PMID:30718482
- Dnmt3c: Dnmt3c<rahu>/Dnmt3c<rahu> PMID:28854222
- Txndc5: Txndc5<tm1.1(KOMP)Vlcg>/Txndc5<+>; Txndc5<tm1.1(KOMP)Vlcg>/Txndc5<tm1.1(KOMP)Vlcg>
- Disp3: Disp3<em1(IMPC)Mbp>/Disp3<em1(IMPC)Mbp>
- Apobec1 (apolipoprotein B mRNA editing enzyme, catalytic polypeptide 1): Apobec1<em1(IMPC)Ccpcz>/Apobec1<em1(IMPC)Ccpcz>
- Rspo1: Rspo1<tm1.1(KOMP)Vlcg>/Rspo1<tm1.1(KOMP)Vlcg>
- Ctcfl: Ctcfl<tm1Vloc>/Ctcfl<tm1Vloc> PMID:20231363
- Pitx2: Pitx2<tm1b(EUCOMM)Wtsi>/Pitx2<+>
- Brwd1: Brwd1<em1(IMPC)Tcp>/Brwd1<em1(IMPC)Tcp>
- m7Anu: m7Anu/m7Anu PMID:23469164
- Far1: Far1<em1(IMPC)Wtsi>/Far1<em1(IMPC)Wtsi> PMID:37039784
- Agpat2: Agpat2<em1(IMPC)Ccpcz>/Agpat2<+>
- Kif6: Kif6<em1(IMPC)Ccpcz>/Kif6<em1(IMPC)Ccpcz>
- Snai2: Snai2<tm2Grid>/Snai2<tm2Grid> PMID:12149208
- Clasp1: Clasp1<em1(IMPC)Mbp>/Clasp1<+>
- Dmrtc2: Dmrtc2<tm1(cre)Knis>/Dmrtc2<tm1(cre)Knis> PMID:17098235
- 1700102P08Rik: 1700102P08Rik<em1Feis>/1700102P08Rik<em1Feis> PMID:31930642
- Card11: Card11<em1(IMPC)Ccpcz>/Card11<em1(IMPC)Ccpcz>
- Chmp2b: Chmp2b<em1(IMPC)Mbp>/Chmp2b<+>
- Tcfl5: Tcfl5<tm1.1Frem>/Tcfl5<tm1.1Frem> PMID:35768632
- M1ap: M1ap<Gt(RRO290)Byg>/M1ap<Gt(RRO290)Byg> PMID:23269666
- Tdrd7: Tdrd7<tm1.1Chum>/Tdrd7<tm1.1Chum> PMID:21670278
- Rabgap1: Rabgap1<tm1b(EUCOMM)Hmgu>/Rabgap1<tm1b(EUCOMM)Hmgu>
- Wnt11: Wnt11<tm1.1(KOMP)Vlcg>/Wnt11<tm1.1(KOMP)Vlcg>
- Pafah1b1 (platelet-activating factor acetylhydrolase, isoform 1b, subunit 1): Pafah1b1<Gt(IRESBetageo)1Hha>/Pafah1b1<Gt(IRESBetageo)1Hha> PMID:13129914
- Rtn4rl2: Rtn4rl2<em1(IMPC)Mbp>/Rtn4rl2<em1(IMPC)Mbp>
- Spo11: Spo11<tm1Rdco>/Spo11<tm1Rdco> PMID:11106738; Spo11<tm1.1Gvpc>/Spo11<tm3Rdco> PMID:23870400
- Ankrd31: Ankrd31<em1Flor>/Ankrd31<em1Flor> PMID:34820371; Ankrd31<em2Flor>/Ankrd31<em2Flor> PMID:34820371; Ankrd31<em3Flor>/Ankrd31<em3Flor> PMID:34820371; 1 more
- Plk4: Plk4<Gt(XK603)Byg>/Plk4<+> PMID:21791561; Plk4<m1Lja>/Plk4<+> PMID:21791561
- Bnc1: Bnc1<em1(IMPC)H>/Bnc1<em1(IMPC)H>
- Pla2g2f: Pla2g2f<em1(IMPC)Ccpcz>/Pla2g2f<em1(IMPC)Ccpcz>
- Cbfa2t2: Cbfa2t2<em1Dare>/Cbfa2t2<em1Dare> PMID:27281218
- Mc3r: Mc3r<em1(IMPC)Mbp>/Mc3r<em1(IMPC)Mbp>
- Slc25a31: Slc25a31<tm1Nte>/Slc25a31<tm1Nte> PMID:17681941
- Trim37: Trim37<Gt(RRO307)Byg>/Trim37<Gt(RRO307)Byg> PMID:27044324
- Pld6: Pld6<tm1.1Hsas>/Pld6<tm1.1Hsas> PMID:21397847
- Cngb3: Cngb3<em1(IMPC)Ccpcz>/Cngb3<em1(IMPC)Ccpcz>
- Gp1bb: Gp1bb<tm1.1(KOMP)Vlcg>/Gp1bb<tm1.1(KOMP)Vlcg>
- Atf2: Atf2<tm1b(EUCOMM)Hmgu>/Atf2<+>
- Zbtb46: Zbtb46<tm1.1(KOMP)Vlcg>/Zbtb46<+>
- D1Pas1: D1Pas1<tm1(KOMP)Vlcg>/D1Pas1<tm1(KOMP)Vlcg>
- Smad1: Smad1<tm2Sor>/Smad1<tm2Sor> PMID:15198985
- Rnf4: Rnf4<em1(IMPC)Ccpcz>/Rnf4<+>
- Eif4enif1 (eukaryotic translation initiation factor 4E nuclear import factor 1): Eif4enif1<em1(IMPC)Tcp>/Eif4enif1<+>
- Krt2: Krt2<tm1b(KOMP)Wtsi>/Krt2<+>
- Fgd5: Fgd5<em1(IMPC)Mbp>/Fgd5<+>
- Mtmr14: Mtmr14<tm1Ckq>/Mtmr14<tm1Ckq> PMID:30412589
- Mad2l2: Mad2l2<tm1Ymu>/Mad2l2<tm1Ymu> PMID:23463509; Mad2l2<repro22>/Mad2l2<repro22> PMID:24356953; Mad2l2<tm1.1Mpz>/Mad2l2<tm1.1Mpz> PMID:24009519
- Pdcl2: Pdcl2<em1Ncvc>/Pdcl2<em1Ncvc> PMID:36278277
- Parp12: Parp12<tm1.1(KOMP)Vlcg>/Parp12<tm1.1(KOMP)Vlcg>
- Exo1: Exo1<tm1Wed>/Exo1<tm1Wed> PMID:12629043; Exo1<tm2Wed>/Exo1<tm2Wed> PMID:23754438
- Dpy19l2: Dpy19l2<tm1Lex>/Dpy19l2<tm1Lex> PMID:22764053
- Rhox: Rhox<tm1.1Wilk>/Rhox<tm1.1Wilk> PMID:25790000
- Zc2hc1c: Zc2hc1c<em1(IMPC)Ccpcz>/Zc2hc1c<em1(IMPC)Ccpcz>
- Sbspon: Sbspon<em1(IMPC)Ccpcz>/Sbspon<em1(IMPC)Ccpcz>
- Npr3: Npr3<tm1.1(KOMP)Vlcg>/Npr3<tm1.1(KOMP)Vlcg>
- Tas2r139: Tas2r139<em1(IMPC)Mbp>/Tas2r139<em1(IMPC)Mbp>
- Tex19.1: Tex19.1<tm1Hjc>/Tex19.1<tm1Hjc> PMID:18802469; Tex19.1<tm1(rtTA2S*M2,lacZ)Jw>/Tex19.1<tm1(rtTA2S*M2,lacZ)Jw> PMID:21103378; Tex19.1<tm1.2Ics>/Tex19.1<tm1.2Ics> PMID:23674551
- m1078Lja: m1078Lja/m1078Lja PMID:22258617
- Cdkn1a: Cdkn1a<tm1.1(KOMP)Vlcg>/Cdkn1a<tm1.1(KOMP)Vlcg>
- Lhb: Lhb<tm1Kmr>/Lhb<tm1Kmr> PMID:15569941
- Sun3: Sun3<em1Qsh>/Sun3<em1Qsh> PMID:32156700
- Rabl2: Rabl2<tm1.1(KOMP)Wtsi>/Rabl2<tm1.1(KOMP)Wtsi>
- Jazf1: Jazf1<tm1b(EUCOMM)Wtsi>/Jazf1<+>
- Fbrsl1: Fbrsl1<em1(IMPC)Tcp>/Fbrsl1<em1(IMPC)Tcp>
- Rnf8: Rnf8<Gt(RRR260)Byg>/Rnf8<Gt(RRR260)Byg> PMID:20385750; Rnf8<Gt(AS0574)Wtsi>/Rnf8<Gt(AS0574)Wtsi> PMID:20385750
- Spmip7: Spmip7<tm1Itl>/Spmip7<tm1Itl> PMID:29700843
- Ubqln4: Ubqln4<em1(IMPC)Mbp>/Ubqln4<em1(IMPC)Mbp>
- Baz2a: Baz2a<em1(IMPC)Tcp>/Baz2a<em1(IMPC)Tcp>
- Rbm22: Rbm22<em1(IMPC)Mbp>/Rbm22<+>
- Bard1: Bard1<tm1.1Rjbr>/Bard1<tm1.1Rjbr> PMID:30244837; Bard1<tm2.1Rjbr>/Bard1<tm2.1Rjbr> PMID:30244837
- Eppin: Eppin<em1(IMPC)Mbp>/Eppin<em1(IMPC)Mbp>
- Pla2g5: Pla2g5<em1(IMPC)Ccpcz>/Pla2g5<em1(IMPC)Ccpcz>
- Prss47: Prss47<em1(IMPC)Ccpcz>/Prss47<em1(IMPC)Ccpcz>
- Ing2: Ing2<tm1.1Ccha>/Ing2<tm1.1Ccha> PMID:21124965
- Sbf1: Sbf1<tm1Mlc>/Sbf1<tm1Mlc> PMID:11994405; Sbf1<em1(IMPC)Mbp>/Sbf1<em1(IMPC)Mbp>
- Pole2: Pole2<em1(IMPC)Mbp>/Pole2<+>
- Klhl1: Klhl1<em1(IMPC)Ccpcz>/Klhl1<em1(IMPC)Ccpcz>
- Oca2: Oca2<p-6H>/Oca2<p-6H> PMID:5565073; Oca2<p-25H>/Oca2<p-25H> PMID:5565073
- Acvr1b: Acvr1b<tm1.1(KOMP)Vlcg>/Acvr1b<+>
- Dmc1 (DNA meiotic recombinase 1): Dmc1<tm1Tkm>/Dmc1<tm1Tkm> PMID:9660954
- Cdk2: Cdk2<tm1Kald>/Cdk2<tm1Kald> PMID:14561402
- Gas2l1: Gas2l1<tm1.1(KOMP)Vlcg>/Gas2l1<tm1.1(KOMP)Vlcg>
- Bmp4: Bmp4<tm1.1Jlch>/Bmp4<tm1.1Jlch> PMID:16624858
- Prss33: Prss33<em1(IMPC)Ccpcz>/Prss33<em1(IMPC)Ccpcz>
- Pgc: Pgc<em1(IMPC)Ccpcz>/Pgc<em1(IMPC)Ccpcz>
- Rassf8: Rassf8<tm1.1(KOMP)Vlcg>/Rassf8<+>
- Gja1: Gja1<tm1Kdr>/Gja1<tm1Kdr> PMID:10208994
- Vrk1: Vrk1<Gt(RRR178)Byg>/Vrk1<Gt(RRR178)Byg> PMID:19696012
- Mov10l1: Mov10l1<tm1.2Jw>/Mov10l1<tm1.2Jw> PMID:20534472
- Nr5a1: Nr5a1<em1Kemi>/Nr5a1<+> PMID:27833742
- Adra1b: Adra1b<tm1Cta>/Adra1b<tm1Cta> PMID:17951539
- Pgbd1: Pgbd1<em1(IMPC)Tcp>/Pgbd1<em1(IMPC)Tcp>
- Twist2: Twist2<tm1.1(KOMP)Vlcg>/Twist2<+>
- Arfip1 (ARF interacting protein 1): Arfip1<em1(IMPC)Mbp>/Arfip1<em1(IMPC)Mbp>
- Sp4: Sp4<tm1Sus>/Sp4<tm1Sus> PMID:11532028
- Ppp1cc: Ppp1cc<tm1Var>/Ppp1cc<tm1Var> PMID:9882500
- Hdgfl1: Hdgfl1<em1(IMPC)Tcp>/Hdgfl1<+>
- Mast4: Mast4<em1Sjkm>/Mast4<em1Sjkm> PMID:33219327
- Setd3: Setd3<tm1.1(NCOM)Mfgc>/Setd3<tm1.1(NCOM)Mfgc>
- Xrcc5: Xrcc5<em1(IMPC)Ccpcz>/Xrcc5<em1(IMPC)Ccpcz>
- Rab18: Rab18<m1Hongc>/Rab18<m1Hongc> PMID:25779931
- Atm: Atm<tm1Awb>/Atm<tm1Awb> PMID:8689683; Atm<tm1Led>/Atm<tm1Led> PMID:8917548
- Nppc: Nppc<lbab>/Nppc<lbab>
- Abi2: Abi2<tm1b(EUCOMM)Wtsi>/Abi2<tm1b(EUCOMM)Wtsi>
- Prdm9: Prdm9<M1045Lja>/Prdm9<M1045Lja> PMID:22258617; Prdm9<M1045Lja>/Prdm9<+> PMID:22258617
- Tmed10: Tmed10<tm1.1(KOMP)Vlcg>/Tmed10<+>
- 1700028K03Rik: 1700028K03Rik<em1Jzc>/1700028K03Rik<em1Jzc> PMID:30949703
- Clcnkb: Clcnkb<em1(IMPC)Mbp>/Clcnkb<em1(IMPC)Mbp>
- Naa10: Naa10<em1(IMPC)Mbp>/Y
- Gnrhr: Gnrhr<Gt(181A6)Cmhd>/Gnrhr<Gt(181A6)Cmhd> PMID:20068010; Gnrhr<tm1.1Bhr>/Gnrhr<tm1.1Bhr> PMID:22918878; Gnrhr<tm1Bhr>/Gnrhr<tm1Bhr> PMID:24324164; 1 more
- Ca6: Car6<em1(IMPC)Ccpcz>/Car6<em1(IMPC)Ccpcz>
- Garin1b: Garin1b<em1(IMPC)Ccpcz>/Garin1b<em1(IMPC)Ccpcz>
- Gpbar1: Gpbar1<tm1.1(KOMP)Vlcg>/Gpbar1<tm1.1(KOMP)Vlcg>
- Gbgt1: Gbgt1<tm1.1(KOMP)Vlcg>/Gbgt1<tm1.1(KOMP)Vlcg>
- Tmc7: Tmc7<em1Zjl>/Tmc7<em1Zjl> PMID:39269275
- Ulk3: Ulk3<em2(IMPC)Tcp>/Ulk3<em2(IMPC)Tcp>
- Nabp1 (nucleic acid binding protein 1): Nabp1<tm1.1Kkha>/Nabp1<tm1.1Kkha> PMID:25917330
- Pdpk1: Pdpk1<tm1Dral>/Pdpk1<tm1Dral> PMID:18347057
- Gpat2: Gpat2<tm1.1Nkn>/Gpat2<tm1.1Nkn> PMID:30951587
- Slc4a2: Slc4a2<tm1Jmed>/Slc4a2<tm1Jmed> PMID:14673081
- Cfap91: Cfap91<em1(IMPC)Mbp>/Cfap91<em1(IMPC)Mbp>
- Garin2: Garin2<em1(IMPC)Ccpcz>/Garin2<em1(IMPC)Ccpcz>
- Bcl2l1 (BCL2-like 1): Bcl2l1<tm1Mam>/Bcl2l1<tm1Mam> PMID:10894153
- Tent4a (terminal nucleotidyltransferase 4A): Tent4a<tm1b(EUCOMM)Hmgu>/Tent4a<tm1b(EUCOMM)Hmgu>
- Brca1: Brca1<tm3.1Rjbr>/Brca1<tm3.1Rjbr> PMID:22034435
- Dmrt1: Dmrt1<tm1.1Zark>/Dmrt1<tm1.1Zark> PMID:11040213
- Spink2: Spink2<Gt(327A6)Cmhd>/Spink2<Gt(327A6)Cmhd> PMID:21705336
- Brca2: Brca2<tm1Cbl>/Brca2<tm1Cbl> PMID:9398843; Brca2<tm1Kamc>/Brca2<tm1Kamc> PMID:30305635
- Ndrg3: Ndrg3<em1(IMPC)Mbp>/Ndrg3<+>
- yahsmts4: yahsmts4/yahsmts4
- 4930590J08Rik: 4930590J08Rik<em1Qsh>/4930590J08Rik<em1Qsh> PMID:36331537
- Hmga1 (high mobility group AT-hook 1): Hmga1<tm1Cha>/Hmga1<+> PMID:12874803
- Pttg1: Pttg1<tm1b(EUCOMM)Wtsi>/Pttg1<tm1b(EUCOMM)Wtsi>
- H2ax: H2ax<tm1Nus>/H2ax<tm1Nus> PMID:11934988
- Adra2a: Adra2a<tm1.1(KOMP)Vlcg>/Adra2a<tm1.1(KOMP)Vlcg>
- Gpr160: Gpr160<em1(IMPC)Mbp>/Gpr160<em1(IMPC)Mbp>
- Actl7b (actin-like 7b): Actl7b<tm1(KOMP)Vlcg>/Actl7b<tm1(KOMP)Vlcg> PMID:36617158
- Tspan32: Tspan32<em1(IMPC)Mbp>/Tspan32<em1(IMPC)Mbp>
- Etv5: Etv5<tm1Kmm>/Etv5<tm1Kmm> PMID:16107850; Etv5<sco>/Etv5<sco> PMID:24204802
- Tbpl1: Tbpl1<tm1Rgr>/Tbpl1<tm1Rgr> PMID:11352070; Tbpl1<tm1Saco>/Tbpl1<tm1Saco> PMID:11463376
- bpck: bpck/bpck PMID:19211713
- Meiob: Meiob<tm1.1Ics>/Meiob<tm1.1Ics> PMID:24068956
- Wdr48: Wdr48<Gt(CSD197)Byg>/Wdr48<+> PMID:24001775
- Adam26a: Adam26a<tm1.1(KOMP)Vlcg>/Adam26a<tm1.1(KOMP)Vlcg>
- Wdr11: Wdr11<Gt(Ayu21-KBW205)Imeg>/Wdr11<Gt(Ayu21-KBW205)Imeg> PMID:29263200
- Gba2: Gba2<tm1Rus>/Gba2<tm1Rus> PMID:17080196
- Slc19a2: Slc19a2<tm1Ejn>/Slc19a2<tm1Ejn> PMID:14567973
- Slc25a3: Slc25a3<tm1b(EUCOMM)Wtsi>/Slc25a3<+>
- Tmem97: Tmem97<tm1.1(KOMP)Vlcg>/Tmem97<tm1.1(KOMP)Vlcg>
- Ybx2: Ybx2<tm1Nbh>/Ybx2<tm1Nbh> PMID:15824319
- Cd27: Cd27<em1(IMPC)Ccpcz>/Cd27<em1(IMPC)Ccpcz>
- Sgo2a: Sgo2a<Gt(D025B05)Wrst>/Sgo2a<Gt(D025B05)Wrst> PMID:18765791
- Atn1: Atn1<tm1Rexu>/Atn1<tm1Rexu> PMID:19681162
- Spata20: Spata20<Tn(pb-Act-RFP)1.1Zhu>/Spata20<Tn(pb-Act-RFP)1.1Zhu> PMID:29247744
- Zfp628: Zfp628<em1Frei>/Zfp628<em1Frei> PMID:31932482; Zfp628<em1Frei>/Zfp628<+> PMID:31932482
- Lhcgr: Lhcgr<tm1Hht>/Lhcgr<tm1Hht> PMID:11145748
- Siah1a: Siah1a<tm1Ddlb>/Siah1a<tm1Ddlb> PMID:11884614
- Scai: Scai<tm1b(EUCOMM)Hmgu>/Scai<tm1b(EUCOMM)Hmgu> PMID:27820601
- Kdm3a: Kdm3a<Gt(YHA186)Byg>/Kdm3a<Gt(YHA186)Byg> PMID:17943087; Kdm3a<tm1Jxu>/Kdm3a<tm1Jxu> PMID:19910458
- Zcwpw1: Zcwpw1<em1Kliu>/Zcwpw1<em1Kliu> PMID:31453335; Zcwpw1<em1(IMPC)Tcp>/Zcwpw1<em1(IMPC)Tcp>; Zcwpw1<em1(IMPC)Tcp>/Zcwpw1<em1(IMPC)Tcp> PMID:32744506
- Pnldc1: Pnldc1<em1Nkn>/Pnldc1<em1Nkn> PMID:29444933; Pnldc1<em2Nkn>/Pnldc1<em2Nkn> PMID:29444933
- Lhx3: Lhx3<tm1.1Sjr>/Lhx3<tm1.1Sjr> PMID:21149718
- Ap4e1: Ap4e1<tm1b(KOMP)Wtsi>/Ap4e1<tm1b(KOMP)Wtsi>
- Pold3 (polymerase (DNA-directed), delta 3, accessory subunit): Pold3<em1Linl>/Pold3<+> PMID:29447390
- Rxfp2: Rxfp2<tm1Aia>/Rxfp2<tm1Aia> PMID:12217959; Rxfp2<m1Lja>/Rxfp2<m1Lja> PMID:20963592; Rxfp2<tm1b(EUCOMM)Wtsi>/Rxfp2<tm1b(EUCOMM)Wtsi>
- Cdk4: Cdk4<tm1Kiyo>/Cdk4<tm1Kiyo> PMID:10490638
- Spata22: Spata22<tm1b(KOMP)Wtsi>/Spata22<tm1b(KOMP)Wtsi>; Spata22<repro42>/Spata22<tm1a(KOMP)Wtsi> PMID:28297563; Spata22<tm1a(KOMP)Wtsi>/Spata22<tm1a(KOMP)Wtsi> PMID:28297563
- Arid5b: Arid5b<tm1Pjh>/Arid5b<tm1Pjh> PMID:11483573
- Kctd13: Kctd13<em1Djla>/Kctd13<em1Djla> PMID:36196997; Kctd13<em1Djla>/Kctd13<+> PMID:36196997
- Tdrd1 (tudor domain containing 1): Tdrd1<tm1Chum>/Tdrd1<tm1Chum> PMID:17038506
- Rnf216: Rnf216<tm1b(EUCOMM)Wtsi>/Rnf216<tm1b(EUCOMM)Wtsi> PMID:30649198; Rnf216<em1Lijd>/Rnf216<em1Lijd> PMID:33724554
- Tex14: Tex14<tm1Zuk>/Tex14<tm1Zuk> PMID:16549803
- Fanca: Fanca<tm1Wong>/Fanca<tm1Wong> PMID:12913077
- Rln1: Rln1<tm1Wint>/Rln1<tm1Wint> PMID:12861045
- Mybl1: Mybl1<tm1Epr>/Mybl1<tm1Epr> PMID:9109487; Mybl1<repro9>/Mybl1<repro9> PMID:21750041
- Mpig6b: Mpig6b<tm1.1(KOMP)Vlcg>/Mpig6b<tm1.1(KOMP)Vlcg>
- Lrfn3 (leucine rich repeat and fibronectin type III domain containing 3): Lrfn3<tm1.1(KOMP)Vlcg>/Lrfn3<tm1.1(KOMP)Vlcg>
- Gtf2i (general transcription factor II I): Gtf2i<tm1Vcam>/Gtf2i<tm1Vcam> PMID:20403157
- Zbtb16: Zbtb16<tm1Ppp>/Zbtb16<tm1Ppp> PMID:15156143; Zbtb16<lu>/Zbtb16<lu> PMID:15156142; Zbtb16<em1(IMPC)Mbp>/Zbtb16<em1(IMPC)Mbp>
- Nutm1: Nutm1<tm1Ger>/Nutm1<tm1Ger> PMID:30257209
- Gpld1: Gpld1<tm1.1(KOMP)Vlcg>/Gpld1<tm1.1(KOMP)Vlcg>
- Cthrc1: Cthrc1<em1(IMPC)Mbp>/Cthrc1<em1(IMPC)Mbp>
- Hormad2: Hormad2<tm1Kura>/Hormad2<tm1Kura> PMID:23039116; Hormad2<em1(IMPC)Ccpcz>/Hormad2<em1(IMPC)Ccpcz>
- Tmem237: Tmem237<tm1b(EUCOMM)Hmgu>/Tmem237<+>
- 2510002D24Rik: 2510002D24Rik<tm1.1(KOMP)Vlcg>/2510002D24Rik<tm1.1(KOMP)Vlcg>
- Tesmin: Tesmin<em1Osb>/Tesmin<em1Osb> PMID:31916570; Tesmin<em2Qsh>/Tesmin<em2Qsh> PMID:34388164; Tesmin<em1Qsh>/Tesmin<em1Qsh> PMID:34388164
- Bmi1 (Bmi1 proto-oncogene, polycomb ring finger): Bmi1<tm1Brn>/Bmi1<tm1Brn> PMID:29559852
- Tmem184b (transmembrane protein 184b): Tmem184b<tm1.1(KOMP)Vlcg>/Tmem184b<tm1.1(KOMP)Vlcg>
- Dazl: Dazl<tm1Hjc>/Dazl<tm1Hjc> PMID:9288969
- Ndc1: Ndc1<sks>/Ndc1<sks> PMID:3220432
- Chchd10: Chchd10<em1(IMPC)Mbp>/Chchd10<em1(IMPC)Mbp>
- Srr: Srr<em1(IMPC)Mbp>/Srr<em1(IMPC)Mbp>
- Dhh: Dhh<tm1Amc>/Dhh<tm1Amc> PMID:8805249; Dhh<tm1Amc>/Dhh<tm1Amc> PMID:11090455
- Acvr2a: Acvr2a<tm1Zuk>/Acvr2a<tm1Zuk> PMID:7885474
- Id3 (inhibitor of DNA binding 3): Id3<em1(IMPC)Mbp>/Id3<em1(IMPC)Mbp>
- Dazap1: Dazap1<tm1Pyen>/Dazap1<tm1Pyen> PMID:18669443
- Cep70: Cep70<em1Qiao>/Cep70<em1Qiao> PMID:33980814
- Cdan1: Cdan1<tm1b(KOMP)Wtsi>/Cdan1<+>
- Zc3h14: Zc3h14<tm1d(KOMP)Wtsi>/Zc3h14<tm1d(KOMP)Wtsi> PMID:28666327
- Marchf6: Marchf6<tm1b(EUCOMM)Hmgu>/Marchf6<tm1b(EUCOMM)Hmgu>
- Mlh1 (mutL homolog 1): Mlh1<tm1Rak>/Mlh1<tm1Rak> PMID:8674118; Mlh1<tm1b(EUCOMM)Hmgu>/Mlh1<tm1b(EUCOMM)Hmgu>
- Eif4g3: Eif4g3<Gt(XC431)Byg>/Eif4g3<Gt(XC431)Byg> PMID:20430745
- Hsd17b4: Hsd17b4<tm1Baes>/Hsd17b4<tm1Baes> PMID:16484321
- Fancm (Fanconi anemia, complementation group M): Fancm<tm1.1Htr>/Fancm<tm1.1Htr> PMID:19561169
- Bmp8b: Bmp8b<tm1Blh>/Bmp8b<tm1Blh> PMID:8682296
- Tdrd6: Tdrd6<tm1Jess>/Tdrd6<tm1Jess> PMID:19345099
- Kbtbd11: Kbtbd11<em1(IMPC)Wtsi>/Kbtbd11<em1(IMPC)Wtsi>
- Hspbp1: Hspbp1<tm1Jhoh>/Hspbp1<tm1Jhoh> PMID:24899640
- Insl3: Insl3<tm1Par>/Insl3<tm1Par> PMID:10391220
- Slx4 (SLX4 structure-specific endonuclease subunit): Slx4<tm1.2Jrou>/Slx4<tm1.2Jrou> PMID:24076219
- Pramel13: Pramel13<em1Dean>/Pramel13<em1Dean> PMID:31729367; Pramel13<em2Dean>/Pramel13<em2Dean> PMID:31729367; Pramel13<em1(IMPC)Mbp>/Pramel13<em1(IMPC)Mbp>
- Spag16: Spag16<tm1Jfs>/Spag16<+> PMID:15328412; Spag16<tm2Jfs>/Spag16<tm2Jfs> PMID:16382026
- Gabra5: Gabra5<em1(IMPC)Ccpcz>/Gabra5<em1(IMPC)Ccpcz>
- Pank2: Pank2<tm1Jgt>/Pank2<tm1Jgt> PMID:15525657; Pank2<tm1.1Suja>/Pank2<tm1.1Suja> PMID:22815849; Pank2<em1(IMPC)Ccpcz>/Pank2<em1(IMPC)Ccpcz>
- Kpna6: Kpna6<tm1Bdr>/Kpna6<tm1Bdr> PMID:34473250
- Npepps: Npepps<goku>/Npepps<goku> PMID:11376114
- m6Anu: m6Anu/m6Anu PMID:23469164
- Tsx: Tsx<tm1.2Jtl>/Y PMID:21912526
- Map7: Map7<Gt(ROSABetageo)1Sor>/Map7<Gt(ROSABetageo)1Sor> PMID:10837026; Map7<Gt(ROSABetageo)1Sor>/Map7<mshi> PMID:19329343; Map7<Gt(ROSABetageo)1Sor>/Map7<Gt(ROSABetageo)1Sor> PMID:19329343
- yahsmts3: yahsmts3/yahsmts3
- Brip1 (BRCA1 interacting protein C-terminal helicase 1): Brip1<Gt(RRI409)Byg>/Brip1<Gt(RRI409)Byg> PMID:26490168
- Nemp1: Nemp1<em1(IMPC)Mbp>/Nemp1<em1(IMPC)Mbp>
- Arx: Arx<tm1Kki>/Y PMID:12379852
- Rnf168: Rnf168<Gt(156B6)Cmhd>/Rnf168<Gt(156B6)Cmhd> PMID:21552324; Rnf168<Gt(405F11)Cmhd>/Rnf168<Gt(405F11)Cmhd> PMID:21552324
- Abo: Abo<tm1.1(KOMP)Vlcg>/Abo<tm1.1(KOMP)Vlcg>
- Jam3: Jam3<tm1Rha>/Jam3<tm1Rha> PMID:15372036
- Clca2: Clca2<em1(IMPC)Mbp>/Clca2<em1(IMPC)Mbp>
- Adgrv1: Adgrv1<tm1.1(KOMP)Vlcg>/Adgrv1<tm1.1(KOMP)Vlcg>
- Mir202: Mir202<em1Hncs>/Mir202<em1Hncs> PMID:35712867
- Cactin: Cactin<em1(IMPC)Ccpcz>/Cactin<+>
- Drc7: Drc7<tm1.1Osb>/Drc7<tm1.1Osb> PMID:31961863
- Btbd18: Btbd18<em1(IMPC)Ccpcz>/Btbd18<em1(IMPC)Ccpcz>; Btbd18<tm1Dean>/Btbd18<tm1Dean> PMID:28292424
- us: us/us PMID:7906966
- Fancb (Fanconi anemia, complementation group B): Fancb<em1Shnk>/Fancb<em1Shnk> PMID:26123487
- Unc13b (unc-13 homolog B): Unc13b<tm1b(KOMP)Wtsi>/Unc13b<+>
- Trp53: Trp53<tm1Brd>/Trp53<tm8Xu> PMID:20818388
- Zglp1: Zglp1<tm1Eem>/Zglp1<tm1Eem> PMID:16982049
- Ift56: Ift56<hop>/Ift56<hop> PMID:5088020
- Lmna: Lmna<tm1Stw>/Lmna<tm1Stw> PMID:14996939; Lmna<tm1Rben>/Lmna<tm1Rben> PMID:23382700
- Alkbh5: Alkbh5<tm1.1Klng>/Alkbh5<tm1.1Klng> PMID:23177736
- Topaz1: Topaz1<tm1Ics>/Topaz1<tm1Ics> PMID:26358182
- Wt1: Wt1<tm2Hst>/Wt1<+> PMID:10077614
- Pdcd6ip: Pdcd6ip<em1(IMPC)Mbp>/Pdcd6ip<em1(IMPC)Mbp>
- Morc2b (microrchidia 2B): Morc2b<tm1Jw>/Morc2b<tm1Jw> PMID:29329290
- Axdnd1: Axdnd1<em1Ktmr>/Axdnd1<em1Ktmr> PMID:35386379
- Majin: Majin<em1Smtb>/Majin<em1Smtb> PMID:34326397; Majin<em2Smtb>/Majin<em2Smtb> PMID:34326397
- Lrrc8c (leucine rich repeat containing 8 family, member C): Lrrc8c<em1(IMPC)Mbp>/Lrrc8c<em1(IMPC)Mbp>
- Rad23b: Rad23b<tm1Gvh>/Rad23b<tm1Gvh> PMID:11809813
- Clcn2: Clcn2<tm1Tjj>/Clcn2<tm1Tjj> PMID:11250895
- Adgrg1: Adgrg1<tm1Lex>/Adgrg1<+> PMID:20981830
- Pde11a: Pde11a<em1(IMPC)Mbp>/Pde11a<em1(IMPC)Mbp>
- Nr0b2 (nuclear receptor subfamily 0, group B, member 2): Nr0b2<tm1.1Auw>/Nr0b2<tm1.1Auw> PMID:17289919
- Zcchc8: Zcchc8<em1Sgao>/Zcchc8<em1Sgao> PMID:31747613
- Mcph1: Mcph1<tm1.2Kali>/Mcph1<tm1.2Kali> PMID:20107607
- Trim41: Trim41<tm1Osb>/Trim41<tm1Osb> PMID:35648791; Trim41<em1Osb>/Trim41<em1Osb> PMID:35648791
- Arl16: Arl16<em1(IMPC)Ccpcz>/Arl16<em1(IMPC)Ccpcz>
- Blk: Blk<tm1.1(KOMP)Vlcg>/Blk<tm1.1(KOMP)Vlcg>

Identifier: MP:0001147
Synonyms: decreased testis size; microorchidism; microrchidia; reduced testis size; small male gonad; small testes
Parent terms: is a small gonad; is a abnormal testis size
Child terms with annotated genes: testis hypoplasia (28); testicular atrophy (61); decreased testis weight (340)
